Organism: Mus musculus
Source: miEAA, GO Annotations indirect mature

microRNAs (3):
mmu-miR-17-5p mmu-miR-155-5p mmu-miR-20a-5p

microRNA set: specification of posterior mesonephric tubule identity (GO:0072169)
